Organism: Arabidopsis thaliana
Source: Gene Ontology annotations
Aspect: molecular function
Evidence codes: IEA electronic annotation; TAS traceable author statement

Genes annotated directly (8):
- ARF1: enables, TAS PMID:15723828; IEA
- ARFB1A (ADP-ribosylation factor B1A): enables, IEA
- ARFA1E (ADP-ribosylation factor A1E): enables, TAS PMID:15723828; IEA
- ARF1A1C (Ras-related small GTP-binding family protein): enables, TAS PMID:15723828; IEA
- ARFA1D (Ras-related small GTP-binding family protein): enables, TAS PMID:15723828; IEA
- ARFD1B (ADP-ribosylation factor D1B): enables, IEA
- ARFA1B (ADP-ribosylation factor A1B): enables, TAS PMID:15723828; IEA
- ARFA1F (ADP-ribosylation factor A1F): enables, TAS PMID:15723828; IEA

GO term: phospholipase activator activity
Binds to and increases the activity of a phospholipase, an enzyme that catalyzes of the hydrolysis of a glycerophospholipid.
Identifier: GO:0016004
Parent terms: is a lipase activator activity
